GO term: triglyceride-rich lipoprotein particle remodeling
Species: Rattus norvegicus
Database: Gene Ontology annotations
Description: The acquisition, loss or modification of a protein or lipid within a triglyceride-rich lipoprotein particle, including the hydrolysis of triglyceride by lipoprotein lipase, with the subsequent loss of free fatty acid, and the transfer of cholesterol esters to a triglyceride-rich lipoprotein particle by cholesteryl ester transfer protein (CETP), with the simultaneous transfer of triglyceride from a triglyceride-rich lipoprotein particle.
Identifier: GO:0034370
Synonyms: triacylglycerol-rich lipoprotein particle remodeling; triacylglycerol-rich lipoprotein particle remodelling; triglyceride-rich lipoprotein particle remodelling
Parent terms: is a plasma lipoprotein particle remodeling
Child terms with annotated genes: chylomicron remodeling (5); very-low-density lipoprotein particle remodeling (6)
Aspect: biological process
Evidence codes: ISO sequence orthology

Genes annotated directly (2):
- Apoa2 (apolipoprotein A2): involved in, ISO
- Apoa5 (apolipoprotein A5): acts upstream of or within, ISO

Further genes annotated to more specific terms (7):
Apoa4, Apoc2, Apoe, Apoh, Lcat, Lipc, Lpl
